potassium ion transmembrane transporter activity
Candida dubliniensis CD36, Gene Ontology annotations

Enables the transfer of potassium ions (K+) from one side of a membrane to the other.

Identifier: GO:0015079
Synonyms: potassium transporter activity
Parent terms: is a metal ion transmembrane transporter activity
Child terms with annotated genes: high-affinity potassium ion transmembrane transporter activity (1)
Aspect: molecular function
Evidence codes: IEA electronic annotation

Genes annotated directly (2):
- ENA2 (Na(+)-exporting P-type ATPase): enables, IEA
- HAK1 (Hak1p): enables, IEA

Further genes annotated to more specific terms (1):
TRK1
